# postaxial polydactyly type A

Organism: Homo sapiens
Source: GenCC gene-disease validity submissions

Genes (6):
- CIBAR1 (CBY1 interacting BAR domain containing 1): supportive (autosomal recessive, Orphanet) PMID:30395363
- GLI1 (GLI family zinc finger 1): supportive (autosomal recessive, Orphanet) PMID:31549748
- GLI3 (GLI family zinc finger 3): supportive (autosomal recessive, Orphanet) PMID:22428873 PMID:26394607
- IQCE (IQ motif containing E): supportive (autosomal recessive, Orphanet) PMID:26394607 PMID:28488682
- KIAA0825 (KIAA0825): supportive (autosomal recessive, Orphanet) PMID:30982135
- ZNF141 (zinc finger protein 141): supportive (autosomal recessive, Orphanet) PMID:23160277 PMID:26394607

Identifier: MONDO:0019673
